Postoperative Complications
Homo sapiens, Rat Genome Database disease ontology annotations

Pathologic processes that affect patients after a surgical procedure. They may or may not be related to the disease for which the surgery was done, and they may or may not be direct results of the surgery.

Identifier: DOID:9000790
Synonyms: Postoperative Complication
Parent terms: is a Pathologic Processes
Child terms with annotated genes: short bowel syndrome (4); malignant hyperthermia (19); Incisional Hernia (1); Surgical Wound Infection (1); Graft Occlusion, Vascular (5); Postoperative Pain (3); Reperfusion Injury (839); Postoperative Cognitive Dysfunction (29); Anastomotic Leak (1); Delayed Emergence from Anesthesia (2); Postoperative Atrial Fibrillation (5); Surgical Wound Dehiscence (1)
Further genes annotated only to more specific terms: 868
Evidence codes: EXP inferred from experiment; IDA direct assay; IEP expression pattern

Genes annotated directly (7):
- F7 (coagulation factor VII): EXP from CTD PMID:12707733
- HBB (hemoglobin subunit beta): IDA PMID:37719533
- ALB (albumin): spontaneous, IEP PMID:23225108
- POMC (proopiomelanocortin): EXP from CTD PMID:4371370
- BCHE (butyrylcholinesterase): EXP from CTD PMID:6039104
- NPPB (natriuretic peptide B): EXP from CTD PMID:23019395
- PF4 (platelet factor 4): disease progression, IDA PMID:20691844
